Organism: Homo sapiens
Source: Harmonizome dataset GAD Gene-Disease Associations
Set type: disease
Association: gene-disease associations curated from genetic association studies
Measurement: genetic association by data aggregation from genome-wide association and other genetic association studies

Genes (99):
ADAMTS1, ADAMTS16, ADAMTS2, ADCYAP1R1, AGBL3, AK8, ARMH4, ASTN2, ATP2C2, BCL11A, BMPR1B, CDH13, CEP112, CFAP221, CFAP43, CNTN5, CPA1, CPA5, CPLX4, CREB5, CRYGC, CSMD2, DCLK1, DDX27, DMRT2,
DNM1, ELOVL6, EMP2, FERMT3, FHIT, FOXP1, GNB1L, GPC6, GRIK1, GRM5, HNF1B, IL16, ITGA11, ITGAE, ITPR2, KCNIP4, KCTD1, KIF6, KIRREL3, KSR2, LRRC7, MAN2A2, MAP1A, MAP1B, MAP3K5,
MBOAT1, MEIS2, MIR99AHG, MMP24, MOBP, MYT1L, NAPRT, NAV2, NCKAP5, NOS1, NT5DC3, NUAK1, NUCB1, NUDT22, PIWIL4, PLCB3, PPM1F, PTPN14, PUM2, RBFOX1, REEP5, SEL1L3, SEMA3A, SH3BGRL2, SLC35H1,
SLC67A2, SLCO3A1, SPOCK3, STIP1, STX8, SULF2, SUPT3H, TLL1, TLL2, TP53BP1, TRIOBP, TRPT1, UGT1A10, UGT1A8, UGT1A9, UNC5B, URB2, XKR4, ZFAT, ZMIZ1, ZNF385B, ZNF423, ZNF544, ZNF805

Set: attention deficit disorder with hyperactivity
